EHF (ETS homologous factor) (part 3 of 3)
Homo sapiens, GTRD 20.06

Method: at least one ChIP-seq meta-cluster of the factor in the promoter, -1000 to +100 bp from the transcription start site

Bound genes, continued:
PDGFD, PPAN-P2RY11, LRRC49, PHF5A, SLC35B4, RAB25, CENPL, CENPF, R3HDM2-DT, SLPI, BTN3A3, ENSG00000273269, TSKU-AS1, GALE, RNU6-992P, AC099541.1, HNMT, ZNF148, LPP, BDH1, MMP14, AIMP2, LOC284788, CAVIN2, ZNF688,
ENSG00000257839, LPIN3, LINC00513, LINC01291, LMNB2, CRTC2, SUGP1, AC084018.1, TAF11, GPR108, GORASP2, MAFK, AOC1, LIN54, TDRKH-AS1, DEPDC1B, PMS2P4, CASP7, UNC50, ZNF776, BRD10, CDC42, WDR11-DT, MBD1, PFKP,
BLOC1S5-TXNDC5, ATP8B1-AS1, ZC3H12C, ENSG00000256982, FKBP2, ZNF473, ERICH6-AS1, SIRT6, ANGEL2, COX5B, ZNF143, PPP4R1, ZNF706, SGPP2, TMTC4, ZNF354A, AC007881.3, TYSND1, FYTTD1, ATG12, TIGD1, SEC24A, PITPNC1, EFCAB7, RPSAP1,
BRINP3-DT, ARNT, SASS6, IPO13, CDK11A, ENSG00000280607, SEPSECS, MAP3K3, ABHD6, ADGRF1, LCE3E, HTRA2, CBLL1-AS1, SLC25A16, RNU1-133P, LMNB1-DT, NOL12, RFC1, METTL16, UVRAG, PI3, ERCC5, WASHC4, NMT1, SNX14,
TYW2, SFT2D1, ENSG00000258101, RPL28, PXMP2, ZNF251, AL133551.1, AMN1-AS1, FZD8, SYMPK, ENSG00000241146, CYP2B7P, NPTX2, AC005280.1, ACTR3C, CGGBP1, SYNJ1, ENSG00000267144, DNAJC4, MT-TA, ZNF169, AC012508.2, BRD8, NFYA, CHD9NB,
HNRNPA0, ENSG00000254363, XXYLT1, TREM1, ENSG00000271853, CRISP3, MON1B, HUS1, CDK16, ENSG00000198948, MAST4, DIPK2A, PTRH1, BLOC1S5, MIR3178, SLC7A7, SERPINB8, NME1-NME2, ENSG00000259595, ATXN7L3B, ANKRD53, COQ10A, AC012358.3, AC005785.1, ENSG00000249069,
MORC2, IL1RAP, KIAA0825, MRPL18, RNASEH1-DT, STEAP4, CRIPT, ADAT1, ENSG00000267002, LETMD1, COTL1, DENND4A, PLEKHA8P1, BCL2A1, STOML2, CD109, AL109614.1, RMP24, MAFG, APRT, RGS7, E2F6, ECD, MT-CO2, AL139288.1,
CYP11A1, GDF15, USP24, LINC00922, C15orf62, C11orf71, AC090409.1, HGSNAT, SQOR, MIR6737, SLC22A15, ANKRD11, ENSG00000225039, ENSG00000225850, PLA2G6, RAP2A, SBNO1-AS1, TNFAIP1, RN7SKP134, CHMP5, DDX3X, SLC38A9, ANKMY1, DSCC1, ENSG00000266969,
ENSG00000279964, DIXDC1, FBXO22, VPS9D1, KIRREL3, AC007950.2, SRSF1, DFFA, FAM204A, THG1L, FAN1, ZAR1L, UFM1, SLC25A45, MFF, SIAH1, ENSG00000248807, SHPK, ENSG00000223478, CCDC59, ABCF2, RN7SL832P, VPS37B, CCM2, CDC42BPA,
REPS1, ENSG00000263013, XRCC4, CLCF1, ENSG00000229559, ABHD2, LRBA, CD40, HIPK1-AS1, AL162258.2, MFAP1, PGM2L1, C10orf143, FGFR1, ATP5F1C, NFKB2, BTBD10, DUSP6, MIR4645, RPS15, ZNF280D, RND3, ENSG00000280265, RPL7A, WDR1,
ASCC3, CLCA4, COPA, H4C12, LINC01623, GABARAP, CCDC9B, RAPGEF3, REEP5, ENO1-AS1, DHX34, MED10, TFAP2C, ATP6V1G2-DDX39B, RAI14, PLEKHG7, LOC127814295, PDCL3, ASCC2, G2E3, DYNC1LI1, AKNA, ENSG00000279489, BOP1, LINC02662,
MBP, ENSG00000196605, GUCD1, OS9, BRINP3, ENSG00000257155, ZNF821, POFUT2, RAPGEF5, DDI2, ZNF84-DT, ATR, ATF6B, BLZF1, MIR3649, PGAP1, HEXIM2, UBN1, PEX5, DNAJC19, RPS21-DT, MTBP, HERC1, AC087239.1, CDRT8,
ENSG00000255966, TRIM14, TMEM219, ENSG00000277599, MRPL52, CDC26, AL359878.1, ABCA5, SRCAP-AS1, ZBED5, ENPP3, MT-CO3, PLIN2, AC087388.1, UBXN2B, AP001412.1, SMIM26, SLC4A11, WWP2, LINC01843, BNIP3L, C17orf75, ZNF552, ENSG00000269519, TMEM184B,
MT-TI, HYOU1, MUC12, LOC102723834, EXOC6, LOC124905119, ABCB9, UBE2S, ENSG00000248840, SWI5, Z93241.1, KDM5C, SH2B2, TMEM258, ENSG00000227543, RPL6, KBTBD4, ING4, ZNF284, NR2F6, ZNF486, JADE1, NFIB-AS1, AC018653.1, CARS1,
SNX27, PBX1, ILF3-DT, ATG16L2, IMMT, VGLL4, NPRL2, CYB5R4, RBL1, CYB5D2, ABCD4, SEMA4C, ZNF585B, SNORD95, ENSG00000273345, ETFA, ZNF326, ENSG00000224467, AP002478.2, ENSG00000239332, ENSG00000251569, NFATC2IP, SLC26A6, ASPHD1, FEM1A,
MIR23A, CSDE1, LINC00853, CYREN, ENSG00000261190, PCDH1, PLEKHG2, ALG11, ENSG00000203441, IDH3G, PLA2G12A, ENSG00000258620, CPOX, TRAV8-6, DLG4, AL445645.1, RABEP2, PDPK1, ENSG00000269026, ZNF578, ENSG00000231856, MPG, ENSG00000239969, RALGDS, ENSG00000253258,
DENND2B, BAK1, ERCC6L2-AS1, TMC1, ENSG00000272663, CD59, CT62, LOC283299, TAF15, ZBED5-AS1, ENSG00000228201, SYT8, PLSCR2, CDCP1, TRIM26, ZNF564, NABP1, TMEM161A, TARDBP, COBLL1, NOP2, CCNH, WNT5A, SDAD1, ENSG00000261604,
AL137856.1, ENSG00000228393, SLC25A37, AC243829.2, KLK10, TEX14, SPAG1, STRIP1, TIAM1, MIR4999, CDIN1, AL451085.1, DUS3L, ZDHHC16, IPO11, TTLL3, RECQL5, RPS26, CEP112, CRYBA2, PROX1, ENSG00000248503, CYP2E1, STPG1, GAPDH,
ZNF597, ENSG00000268186, ENSG00000261067, ENSG00000255513, UROS, PCOLCE, KIF23-AS1, PPM1G, MROH8, EDRF1, AC106028.5, SCAMP3, COASY, NAE1, TIPARP, RASGRP3, SPRR1B, MAEA, ENSG00000225914, ZNF773, LAMTOR5-AS1, RNU11-5P, TRIM28, ENSG00000224727, TSTD3,
TFEC, EXOC3, ARF1, ISL1, YJU2, CRY1, PTP4A1, SELENOW, ENSG00000279524, FUS, RBMS1, ABL1, NR2F2, ZNF449, LMO7, GPI, ENSG00000229862, MRPL10, ENSG00000271040, ARMH3, AKT3, ADM5, MTX3, DBNL, ESYT1,
CDH5, LRP6, NICN1, PPP6R3, HMGN4, MARK2, ENSG00000283189, MFN2, MAPKAPK5-AS1, ENSG00000262633, TSNAX, ZNF32, RSPH14, LOC100288416, CTBP2, NFIA-AS1, MRPL57, ITPA, OSBP, AL117332.1, DPY19L2P3, ITFG2, SLC2A1, ENSG00000259630, UBE2N,
CROCCP2, ZNF146, TDP1, ZKSCAN5, AP005329.3, ZMYND12, ENSG00000158169, CCT6B, PLAUR, CDC45, PRPF31, SNORD12C, ERLN, PCGF2, SNRPG, JMY, ZNF281, ARFIP1, ENO3, AUP1, ACOT8, GTF2A1-AS1, PFDN6, SNX3, ZNF774,
LRG1, ITK, SEPTIN7P2, ZNF143-AS1, ANKS3, UNC5D, CMKLR2, FSBP, ZBTB24, LRRN4, IMP4, FBXO15, RAP1GAP, SOCS4, FBXO34-AS1, VPS53, RPL23A, LY96, PARD6A, PEX13, ATOSB, VWA5A, MIR4795, SPIN4, RPS2P21,
AC104232.2, FBXL5, ENSG00000227248, ZSCAN16, CPEB3, CXCL16, ALAD, TCF4, CCNG2, RPS27A, EHBP1, SRFBP1, PLXDC1, YBEY, MIA3, BBOF1, LSM14B, ZIC2, RGP1, BCAT2, ENSG00000241456, MC1R, PARP2, MFSD6, FRG1-DT,
MOCOS, GPX2, ELAVL2, MYO5B, ZW10, ENSG00000215905, TRAPPC14, NABP2, MRPL44, ENSG00000256083, EFCAB6, FAM13A, AC243585.2, HADHA, TMF1, AC011337.1, DCPH1, RALB, GOSR1, FANCA, AC024909.1, LINC03235, MED15, FANCI, PEF1,
AC027763.2, COX14, SOCS2-AS1, STOX1, INTS7, ENSG00000249740, SLC39A11, PRMT7, EPM2A-DT, ENSG00000217094, CLASRP, DOCK7-DT, ENSG00000213888, UST, PDE7B-AS1, ENSG00000242337, CPD, ZFYVE27, ENSG00000272677, RPL7, METAP1D, MFN1, ENSG00000229666, NME1, ENSG00000248288,
LINC02532, EXOSC1, HNRNPR, DNTTIP1, GSDMD, RANBP3-DT, LINC03040, ASAH1, ARNT2, JMJD6, SNIP1, SSH3, MIR4638, ACP2, ENSG00000260905, ENSG00000283352, ZFHX2, RFWD3, GOSR2, GRK2, RPL26L1, PLCE1, KRT7, BKGD, NUDT17,
MAN1A2, MIR3195, ARRDC3, SSBP1, PEX6, MAZ, ENSG00000280367, FAM120B, DEMA1, ENSG00000275198, LINC01431, UTRN, ANKRD22, MIR22HG, TUBA1B, DNAH10, ENSG00000213904, RALGPS1, FLNC-AS1, MACROH2A1, AC020978.4, IL5RA, GOLM2, RPS6KA2, CSTF2,
KRTAP4-2, MTF2, RUSF1-DT, E2F4, MAP3K12, TPI1P2, SH3RF2, DHX36, TULP4, ILF2, TUBGCP6, SLC7A5, TUBG1, AC117383.1, TLE1, HSBP1, ENSG00000241907, EDEM2, ETF1, HIST1H3B, PIGM, ADGRL1-AS1, AL034349.1, UBTF, AL590705.1,
SCARNA2, SLC7A6, MIR6781, EPS8L2, AC006947.1, PARP14, VAPA, WWC2, TAF1A, MEX3C, PC, ODAD4, TM7SF3, ENSG00000260806, SMIM2-AS1, ENSG00000225650, ENSG00000231468, SIRT4, SYNJ2BP, HABP2, SYTL1, WDR46, MTG2, HIRIP3, RFC5,
ZNF582-DT, ENSG00000254483, DCTN3, CTDP1-DT, AL358472.4, WDR24, SUB1, OCEL1, ZFAND4, EDC3, SEC61G-DT, NTHL1, IK, CDK19, CARNMT1, EDRF1-DT, PKP2, C2orf68, LINC02040, NOPCHAP1, ENSG00000257137, ZNF551, COG4, FOSL2-AS1, B4GALNT3,
ATG7, MINDY2, TFIP11, ARV1, ANP32B, PCDHA4, NDC1, MTMR9, ARHGAP5, SYNGR4, USP47, TEDC1, CCNI2, FBXL17, IRF2BP1, ACVR1, PMS2P3, USP10, HNRNPD, SPATA4, MTHFD1, AZIN2, ENSG00000233313, EHMT1, ENSG00000256028,
MAN2C1, DDX11, SNORA21, ANLN, NEK6, MND1, MDH1B, VTA1, TMBIM4, PLBD1-AS1, TRAF4, AAR2, PAM, ZNF792, GSPT1, SLC43A1, RNA5SP56, NOL7, MZT1, EPCIP-AS1, LOC100131496, GSTO1, RHBDD1, GARS1, HARS2,
SP110, NOD2, MT1F, CASKIN2, LINC01132, AL158152.2, COX15, RNU5A-1, NDUFB3, MGRN1, BCL6, MTHFR, CHAC1, MITD1, ENSG00000228144, ENSG00000257818, RNU6-564P, IQANK1, AC009812.1, BCLAF1, AAGAB, PIGA, ZNF321P, FOXA3, NELFCD,
RAMAC, HDAC1, MBTD1, MIR584, ENSG00000236617, OSTC, ENSG00000269961, CREB1, MCMBP, RASSF3, DARS1-AS1, ANXA2R, DACT1, YRDC, ST20, CPQ, ACTN3, MYO15B, NEK11, RAD51AP1, FOXL1, MT-RNR2, EGLN1, CHMP1B, LINC02615,
ZNF584, AC012615.1, IPO8, TMEM38A, IFT56, ERICH1, FDXR, LINC02015, SNHG15, FAM86B3P, LINC00910, ENSG00000257488, RHOQ, LOC100506235, NKAIN4, CFAP298-TCP10L, CHD8, DNAJB2, TSPAN4, STXBP2, ABHD12, ZNF708, SUGT1P4-STRA6LP, PPT2-EGFL8, GNG12-AS1,
AOPEP, RBBP9, PLPP6, MRPL54, ZFP62, ERI1, MCPH1-DT, TOMM40L, PIGR, RPL36AL, ZNF818P, ENSG00000258446, LINC01366, MYL12-AS1, TMEM128, SNHG3, ST14, LOC105371335, TRMT6, CLDN4, ENSG00000269590, MIR4479, AC007249.1, VPS52, HEBP1,
NTNG1, TNS2-AS1, MKLN1-AS, RPL22, LINC01012, FAU, ZNF513, RRP12, CCDC8, SF3A2, GCLM, LUZP1, NQO2, MECR, RIOK1, CACNA1A, ERGIC1, CEP20, PTPRE, ENSG00000267519, RNU4-9P, ENSG00000267385, RIOX1, UCHL5, C1QTNF7,
ALDH3B1, MEX3A, AC010883.1, NCAPG, SNHG20, CNOT4, ENSG00000230438, SYCE3, SOX2-OT, MIR5188, PIGC, MARCHF5, BLOC1S3, EIF4A1, EIF5A2, SDCCAG8, ZNF276, SPACA5, BAG4, ZNF736, PTPRZ1, ENSG00000188223, DUSP19, GFM2, ABHD14A-ACY1,
RAB5B, USP39, VPS13B-DT, MIR6790, RBM38, PTGR2, AC010271.2, VTCN1, SH3D19, LINC00365, PAK1IP1, EDEM1, KRABD5, ERGIC3, AC121338.1, SLC39A13, MIA2, PPP1R12C, FANK1-AS1, LRIG3-DT, PIMREG, MED11, MIR762HG, FLOT1, ASPH,
QTRT2, ZNFX1, TUBGCP5, DCP1A, ADAT2, LMNA, MIR5087, MLLT10, ENSG00000279329, MDM2, UBOX5, MAGEB5, AC007491.1, MED14, ACAP3, ATN1, ENSG00000259474, GTF3C5, EML2, DENR, EIF1B, NMI, CUEDC2, PKN2, CNDP2,
HERC3, PDE4D-AS1, TRAPPC6A, OSBPL10, ENSG00000234703, VPS33B, GYG1, ENSG00000233806, HLA-E, PRKDC, CXCL8, SMCR8, FANK1, AXDND1, SYNE2, SNW1, CCNG1, AL161668.2, FBXO34, SLC6A6, ZNF365, HMGN5, TADA1, EPDR1, RCHY1,
SMG7, MIF4GD, Telomerase-vert, TERF1, RMC1, CDC37, POLRMT, MIR8059, FXYD3, FAM111A-DT, ST6GALNAC1, GRB2, MRPL50, GSDMC, SLC35D4, MGST3, JMJD4, ENSG00000238018, OGFOD2, FBXO38, PTGES3L-AARSD1, CDC42EP4, TRADD, DICER1, MATR3,
TMEM50A, CAMP, IGHV3-64, LRRC28, ZNF557, ENSG00000228288, POLQ, PLEKHG5, TRIQK, ZNF587, LINC00240, ENSG00000268744, SPATA33, SAP30, SF3B6, ERI2, SCAND1, DHX16, ENSG00000229388, ZNF775, PGBD4, AL161729.2, RPL36A-HNRNPH2, TBC1D5, ANKHD1,
VPS72, CTSD, TTC14-DT, CEP44, RABGGTA, APPL2, ENSG00000251445, NCDN, AC011611.2, ENTPD6, MCPH1, RAD17, EIF4G1, ZNF226, SMAD3-AS1, TMED7, LOC101927687, ENSG00000261832, TUBB3, MRPS34, EXOC1, THAP10, IKZF2, ENSG00000004866, SYT5,
COL25A1, ENSG00000269110, KRTCAP2, ZBED11, SNHG17, MANSC1, ZNF331, AC069185.1, RPP21, C1orf226, PRDX5, MIOS, NDUFB6, TNRC6B, ATP5MJ, NUP54, SPECC1L, ORMDL2, CD320, PIBF1, C2CD5, ENSG00000277427, AC064807.3, ITGB3BP, HK1,
EPHA2, PRPF38A, EIF3E, ISL1-DT, PSTPIP1, ENSG00000237021, AP001160.3, ELOVL1, NUDT22, APOBEC3H, PEDS1-UBE2V1, ZNF581, S100A1, RPS16, SIN3A, ARK2N, ENSG00000272277, CIC, DCTN5, PPP6R2, RPLP1, RANBP3, RPS10-NUDT3, POLR2C, ZNF367,
ENSG00000267852, NXF1, CCDC71, CORO7, MTMR9LP, DFFB, HAPLN1, PSME2, ANKZF1, S100A10, ENSG00000277056, ZNF17, TIMM21, ZNF398, TNS2, TMEM87A, TEX10, USO1, NELFE, OGFRL1, ENSG00000231154, AC093904.1, DDX59, SEMA3C, AHI1,
NIT1, P4HTM, CARHSP1, AL008726.1, TTC1, DBNDD2, XRCC5, DCTN6, PCNP, BLACAT1, INTS5, RAET1E-AS1, OTUB1, AK6, ENSG00000274430, RGS5, TMEM208, AC008875.1, UBR2, ARHGEF28, ZFAND1, LINC02957, PASK, ENSG00000225969, CHCHD2,
ACLY, LOC101929566, TMEM192, PRPF18, ATG5, FIS1, ENSG00000269514, CRIP2, ZSCAN12, ZNF300, KCTD13, PRMT1, SLC52A2, ENSG00000267340, SEC61A1, FBXL9P, PRPF19, MIR133A1HG, SLC38A12, TATDN1, MKNK2, NAA35, LTN1, PPIL3, LINC00589,
ERVK3-1, TRMT10C, EPB41L5, AC004053.1, NUSAP1, LOC105373888, CNRIP1, CDC123, VPS39, RNF207, TASOR2, SLC25A1, AL645608.8, ZNF506, LAMB3, NT5DC2, ENSG00000238045, HMGN1, SLC25A10, CLINT1, MIMS1, QPCTL, ST6GALNAC6, MRPL33, PIGT,
RRP9, FBXW7, POGLUT1, CNOT7, BAD, TCF12, CDK7, BCL3, MCM10, AC104662.2, ENSG00000265028, MMACHC, AHCY, MIR5088, CAMKMT, BRI3BP, PCYT1A, NPC2, FBXL13, TJP2, SND1, AMIGO3, PARG, ZNF786, AP3S1,
GCNT2, RNF24, TPD52L2, TLN1, MAP3K5, ARPC4, SELENOOLP, ZFAND5, ZNF205, CNPPD1, LOX, ENSG00000246898, PUM3, POLR2K, DIP2B, CFAP53, LMBRD2, POLE, LNCATV, ENSG00000163156, TFB1M, HMCES, FKBP3, CLMB, COX6B2,
TCIRG1, FBXO33, LMAN1L, MAFB, RPS18, CPNE1, MTHFS, ARMCX5-GPRASP2, ABCC12, UBB, KMT5C, KIF3A, SVBP, ZNF202, ENSG00000256966, JADE2, L3HYPDH, PVT1, NME7, RLIG1, SART3, PPP1R15B, CLOCK, FRK, DNAAF9,
OVOL2, DDOST, ENSG00000277035, ZNF319, ENSG00000257221, TRIB3, HAR1B, GPAA1, ACBD3, HEXIM1, RAB10, GAPVD1, MRPL32, GCNT2P1, ENSG00000183514, SECTM1, SCARB2, KRT8, COX7A2, TMEM156, EIF2S1, CORO1C, MYG1, IFT20, ENSG00000269145,
MAML3, WASF2, AC080129.1, SRC, BMS1P4-AGAP5, PSMD14, TUBA4A, ENSG00000227540, PRKG2-AS1, OSGEPL1, PEX14, PCED1B, COPS7A, NDUFAF4, SCOC, ARHGEF37, ADAP2, TADA2A, MYO10, ACP3, ENSG00000258728, MAFF, RNF168, LINC01098, ASXL2,
CAMK2B, RPLP2, ZNF16, CASP10, REV3L, MIR4754, DNMT1, RNF31, NGLY1, LHCGR, HSPA9, ENSG00000257531, CARD10, MLLT6, POLR2M, ZNF710, GLIPR1L2, ENSG00000237436, IQCN, RPL10, USP53, ACTR1B, ENSG00000246560, CYP1B1, ECPAS,
LARP1, PCF11, RPL27, LOC105370777, TPRN, ENSG00000254635, PDCD6IP, ENSG00000264772, DCBLD2, HNRNPAB, ENSG00000177337, ELAC2, ENSG00000281010, RORA-AS1, ENSG00000257433, DSG1-AS1, INTS13, ATP5MC3, XPC, AL354919.2, NR1H3, TMPO, AC005523.1, IFRD1, MEF2A,
TMEM170A, ENSG00000267280, DAGLB, ALDOA, RPS10, ZBTB4, SGK3, DENND6A, GFI1B, CD63-AS1, MYH9, C19orf53, AC231533.1, GBE1, STAMBPL1, MGAT2, MYEOV, CHCHD6, TRAPPC13, YIPF1, LZTS3, KDM4D, ATP2A2, WDR5, NSL1,
ITPRIPL2, PEAK1, RPN2, LAMA1, C18orf32, AC104506.1, CFTR, TPR, TDP2, SAP30L, CAPN1, PIP4P1, LAMA3, SLC25A46, LMNB1, AVPI1, HIPK1, UBA6-DT, MARCKS, NTMT1, ENSG00000176700, TMEM260, CELF1, PDLIM4, AL449423.1,
MOV10, ENSG00000261071, FTSJ3, TOP1MT, NOXO1, SLC35B1, TPT1, NAGK, PSMB9, AC016876.3, UPF2, FEM1B, SMPD1, PARP6, ZDHHC6, UVSSA, CDK13, ENSG00000235790, SLC33A1, ENSG00000278999, BBC3, PEX3, CROT, CNN3, ABHD4,
B3GALT9, ENSG00000233937, NKIRAS1, ATP6V0A1, TTC23L, ZNF626, KMT2E, FBXW2, AL021578.1, TIPE1, HS1BP3-IT1, CHCHD5, TRNAU1AP, DDX49, EFTUD2, COMMD3, CCND1, DCUN1D4, SLC7A8, CHD9, SCYL3, XPNPEP1, KANSL1, ZSWIM3, PATZ1,
CCDC25, DMXL1, GGA1, CEP83-DT, TOE1, STXBP1, FAM114A2, PRRG2, ENSG00000263212, FOCAD-AS1, FBL, TMEM62, NUP98, EFCAB8, ENSG00000267581, SH3TC2-DT, NXT2, ENSG00000264187, TMED3, MTND5P11, TMPRSS11F, NADK, MRPS31P5, CDKL5, AC015802.5,
KBTBD7, TNIP3, SLC22A5, METTL2A, BCAN-AS2, CNOT1, RAB5A, MCF2L2, FAM229B, ENSG00000262140, ENSG00000230091, DNM2, SGO2, CCDC77, LHPP, LOC124904154, PRDM10, ZFAS1, OTUD6B, PCM1, NFE2L2, ITGB4, ATPAF2, LGALS1, EXOSC7,
CRNKL1, SIL1, LYSMD3, SMNDC1, RINT1, TIMM23B, ZNF888, GNAS-AS1, PPP1CC, GAK, SHB, ZNF451, LY6S-AS1, ENSG00000272888, TIPRL, MT-TM, RPL21, CEP350, RBM3, ARPC1A, SPCS3-AS1, RAD1, NKAPD1, ATG4A, GLUD1P3,
HCG9, WWOX, VRTN, NXT1, NAV2, AC068025.1, TTC39B, ZFAND3, PCBP1, METTL25B, GRPEL2, UGGT1, FBXO45, RUFY3, ENSG00000235645, LIX1L-AS1, ZCCHC8, MIR4710, ELMOD2, SHKBP1, PLAG1, ACAD9, RNF183, NSUN2, H3C6,
ENSG00000258503, RAB8A, NSUN6, PELO, INO80, AC129510.1, LOC93429, PANK2, AC016687.2, ENSG00000226942, SREK1IP1, HACL2, SUPT3H, EMSY, ZNF721, CYTH4, ALKBH3-AS1, EXTL3, ENSG00000235497, SLC2A9-AS1, IFI44, ANO6, ENSG00000254732, MYBBP1A, MKRN1,
OR5P3, CHILL1, SLC35A1, MYL6B, GPNMB, PPIH, RNVU1-7, HPS3, AC015795.1, RNA5SP334, RAD23B, DLGAP5, PSMB8-AS1, ENSG00000256100, DNAJB14, MKRN2OS, ENSG00000260274, SCARNA16, LINC01255, PCLAF, GPT2, MRPL41, ZSCAN21, ST13, POLR2F,
ENSG00000279859, ENSG00000231160, VKORC1, IL17C, TRIM34, ENSG00000253133, RGMB, TAF7, DOCK5, SEMA3F-AS1, PLS1, MIEF2, CASP5, SNRPC, MCM8, BOD1L1, DNAAF4-CCPG1, PRCP, FASTKD3, HECTD1, ARHGEF39, ENSG00000280440, BORA, UTP18, LHX1,
SLC35A5, AC092435.1, LIG4, STIM1, UPK2, PPP1R7, APOBEC3B, EXD2, DNAJC16, HSD52, NUP153, NR3C1, KRTAP4-6, AC026316.2, MPHOSPH10, PRDM1, PIGF, AL807752.3, ENSG00000283563, ABCF1, SEMA3A, ATP2C1, TENT2, CEP97, MINDY2-DT,
CLEC2B, NAPG, COMMD4, NOB1, RRM2B, EP300, DLG1, TPX2, ANKRD42-DT, ZNF430, AGGF1, AC128709.1, TSN, SNX11, ENSG00000267751, ENSG00000238220, VWA7, PHIP, NSUN3, SLFN5, ZNF600, SRPK2, EIF3D, RRAGC, LINC02518,
ENSG00000225807, S100PBP, HSPA14, PPP5D1P, ENSG00000224711, RNVU1-3, POLR1A, SEC23A, BFAR, LOC105377366, ENSG00000267986, GTSE1-DT, ARID4A, PDLIM1, ZNF726, MIA2-AS1, STK32B, WDR83, ECH1, DHFR, INTS14, ENSG00000261459, ZNF585A, BRI3, CHST11,
RPL22P2, CTTNBP2NL, LOC124909376, RPP40, DDX19B, ZUP1, SLC35C1, CALML4, TBL1XR1, SLC16A14, ETS2, ZNF101, UBE2Q1, ZNF217, GALNT4, CHD2, FBXL12, GPR39, EYA2, MRPL21, ENSG00000258048, CCZ1P1, ADTRP, CDHR2, AC021739.5,
KRT17, BTF3, RAD18, RAPGEF2, ATG9A, ENTPD3-AS1, ZDHHC5, ENSG00000267265, LINC01235, DIS3L, FZD4-DT, RASGEF1C, ZDHHC14, HDGFL2, NUF2, AC013652.2, PUS1, ZNF302, ENSG00000214289, AZI2, ANKRD34A, TPM3, WDR59, BAZ1A, BAG3,
EPB41L4A-DT, TPGS1, LGALS9, LRIF1, AL451069.2, ZNF229, THUMPD3-AS1, E2F8, UBP1, ENSG00000263020, TRIM5, KIF27, AP2M1, SP3, BAZ2A, SLC25A53, LINC01115, HYLS1, TBCK, ATP5F1A, LMAN2, TEAD4, IL1R1, USP33, SLC25A32,
SBNO1, KLHL18, ETFDH, AC004895.1, TFB2M, MMP24OS, AL035420.3, PRKAG2, COQ8A, NHP2, FAM32A, IL18, XPNPEP3, SYS1-DBNDD2, MCFD2, ZNF174, ITGB1BP1, ATXN2-AS, CEP55, IPO4, CEP15, PIK3R1, HOXA7, GDPD4, ATF7-NPFF,
ENSG00000196826, S100P, PSMC2, APBA2, ENSG00000279095, ENSG00000236021, ORMDL1, MIR194-2HG, H2BC15, ENSG00000124224, CTDSPL2, SMAGP, GTF2H4, KNOP1, MDH1, DYNC1I2, AC008763.1, DCLK1, ABHD18, HSPE1, ZNF28, AC079313.2, AC016773.1, SLC16A13, CENPO,
UBAP1, RAB11B-AS1, TMEM39A, RPL34, SLC20A2, FUCA1, ENSG00000255198, AC008764.6, DRC9, APCDD1L, BMP6, THAP1, LGALS4, CPSF3, BBS4, SKIDA1, ENSG00000269533, AQP10, ENSG00000234350, SLIRP, ATP9B, ZNHIT2, ABCC2, OVOS2P, KBTBD6-DT,
ENSG00000214559, SNU13, ENSG00000250929, ENSG00000275406, CCNDBP1, H1-1, PSME3, TRMT112, TSSK6, GID8, STATH, ENSG00000228620, SSR1, ENSG00000277981, MPV17, MTO1, SYS1, SPRED1, CDK5, ENSG00000224689, EPHX3, ENSG00000235084, ELL2, RPS4Y1, PLEKHM1,
EDARADD, MDM4, ENSG00000252296, PRP4K, ZNF214, ERICH6, RC3H1, SNORD58B, WNT10A, TMEM245, AC006238.1, LRRC40, TRIM31, KIAA0319, DECR1, SNX8, FLII, KIF23, CRACDL, DDX56, ERLIN1, TRMT1, PCID2, MBD6, ENSG00000100101,
RFX3, STX3, FCSK, WASF1, ZFP91, ACTMAP, AC079305.1, MOSPD3, MTIF2, UTP3, C6orf120, KDM5A, PARP8, VAMP1, UBE2F-SCLY, OVOL1-AS1, ODAD3, KIAA1328, C1QBP, CHD3, MIR191, MED7, TG, CDK12, SLC12A9,
HIF1AN, USB1, COX18, ENSG00000255439, TOMM6, ARID3B, NDUFB5, ADAM10, SEL1L, FCF1, ACOT7, ENSG00000267764, SDF2, ENSG00000181222, ZNF141, ENSG00000227946, DDIT4L, LOC105372165, RGS12, THSD7B, SNX9, ENSG00000232238, MTCH1, AL033384.1, LINC01559,
ENSG00000231529, LINC02774, ASB1, POLR2H, AF129075.2, BCAR3, MPPE1, AC073896.4, ENSG00000280365, ERCC4, LINC03011, COPS3, CFAP97D1, WDR5B, PPCS, AC092687.2, STIL, RFFL, TCERG1, ENSG00000233825, AATF, ENSG00000282097, ELL, CLN3, ABHD11,
ADPRM, DHX9, MAP3K11, GNAL, RNF181, RNMT, RSAD1, PRKCH, MIR600HG, KMT2D, TNFRSF10A, ENSG00000233098, AL132765.2, ABCF3, CCN1, ZNF687, USP54, MRM1, TIMM10, GTF2IRD2B, OSBPL7, ENSG00000224415, ENSG00000273784, SSH2, AP4M1,
LYPLA2, MIR27A, GABRE, ZNF813, ENSG00000251396, ENSG00000279901, ACTR6, TMC4, RNU4ATAC, LARGE1, SNRPD1, SLC61A1, RPL4, ZNF747, AC007996.1, PHACTR4, R3HDML-AS1, VPS11, HERPUD2-AS1, AC069213.1, ASPM, ENSG00000203804, USP4, ACSL3, IAH1,
AC126696.1, LPCAT4, ARGLU1, CLNS1A, MX1, NRP1, TXNDC12, PTER, ENSG00000231802, OSMR, SMU1, C2orf42, ISG20, CDC40, SHARPIN, AFF4, AL138760.1, RCCD1, IL1B, SKP2, ENSG00000223768, DENND11, BOD1, WRAP73, EYA1,
MAP2K3, ENSG00000283580, ABRACL, TTC17, TOMM22, CS, NFYC, YIPF7, ANO10, CANX, RAB40C, ENSG00000224856, LEMD2, SMC1A, DPY30, ZNF765, STAU2-AS1, AC011498.1, PSMB4, AC092171.4, ELK3, GJB3, TRIP4, DZANK1, MKNK1,
WDR3, VARS1, PAQR4, CHPF, CT75, LY6G5C, PACRG, DPM1, DUSP11, STAM2, ISCU, CFL1, FHL3, ENSG00000235513, RABEPK, YIPF3, TUBGCP3, BCL2L1, MTHFD2L, MIR550B1, ITGA1, AL122008.1, KLHL28, VMA12, WBP2,
LOC124903031, RPL37, SEC24C, GBP3, RERE, ENSG00000255139, BTK, PROSER1, TAF10, HCCS, MAF1, DNAI7, SH2D3A, COX20, PALB2, CHCT1, CAPN10, COL8A1, OTULIN-DT, GTPBP8, ZBED8L, TMTC3, AL450344.3, CDR2, ENSG00000228757,
LINC02288, PSMA4, PRDM5, NIF3L1, URM1, JOSD2, DNLZ, ANKRD54, WDR70, AMIGO2, ARAP1, TRAJ61, ZMPSTE24, FEN1, RPL35, TOR4A, LDAH, CGAS, HES1, FLYWCH2, AC025580.3, CREBZF, MED8, POMP, SERTAD1,
ENSG00000224988, NDUFS2, ATXN7, DDX42, MAD2L1BP, LINC02352, CRB3, ENTPD1-AS1, ENSG00000258793, KATNIP, EFNA4-EFNA3, MAP2K5, AGAP1, FIG4, NSMCE1, LINC00687, TMCO1, NUDT3, PCLO, GPATCH11, LARS1, LINC01585, TRUB2, CFDP1, UQCC2,
TM4SF1, MMP3, ENSG00000262879, DANCR, ZNF880, BAG1, ENSG00000278382, ENSG00000260498, METTL15, NKTR, NAXD, ZNF35, PHB2, ENSG00000255073, NT5C2, MRPS2, MMADHC, LTO1, PTCH1, ENSG00000111780, HIGD2A, SUGT1P4-STRA6LP-CCDC180, RNU6-380P, RGL1, MUS81,
BPHL, PRECSIT, AC009403.2, NOP10, LOC102723701, FUT6, LDB1, COQ10B, SUGT1P3, LIN9, AC112220.2, BANF1, ZZEF1, ZSCAN25, DMAP1, RNF38, LCMT1, NPNT, RANBP17, KBTBD6, RC3H1-DT, FAM117B, ZNF613, AC005972.3, PSMA5,
EMB, CHD7, SMIM31, C2CD2L, TRA2B, PTPN4, RBM12B, CHST15, BRWD1, LRR1, AP3S2, PRNP, LRRFIP1, TBC1D22A, MRPS22, RARA, ERN1, AL365436.2, CHMP3, LRRC2, SNX33, BOLA1, STIM2, TM2D1, LRRC46,
PSENEN, CYP2R1, PTPN11, CAPS2, UBA52, AL161640.1, TNPO3, BIRC2, TLCD3B, AL009181.1, BCL2L12, RHBDD3, ENSG00000269107, SCN8A, FGF7, GPSM3, RITA1, MRPL48, ENSG00000243243, CD274, ZKSCAN4, FBXO27, DBT, GPR155, TMED5,
ACAA2, GCN1, AKIRIN2, HHAT, DPYSL3, SPICE1, TCF7, TMEM33, CLRN3, XNDC1N, POLD4, RILP, PTEN, RER1, PISD, ALDH1A2, PARP9, RN7SKP192, ENSG00000272662, GATM, ENSG00000278013, RGS2, TACC3, WDR53, SCAF8,
ARMC7, STK38, SCFD1, ZNF133, OPA3, UACA, ZNF14, TBC1D4, INO80B-WBP1, CDK6, CCZ1B, HOXB6, MT-ND3, ENSG00000235042, HCFC2, STX4, XPOT, GNA15-DT, HS6ST2, SATB2, AL133410.1, ZNF629, DAPK2, ZNF805, SPR,
LYSMD4, PPARG, CRYZ, FRMD6, AF124730.1, NCOR2, BTG1, RNU6-532P, TOMM34, ENSG00000272894, CLK2, TOP1, ENSG00000244479, ENSG00000263293, NUP214, TRMT61A, CDC20, CUL7, VTI1A, UQCC5, AC020910.5, ZNF565, USP6NL, FBXL16, ENSG00000231793,
C1RL, VPS33B-DT, SIAE, COX6A1, LYST, AC009097.4, AC005779.2, ENSG00000267120, MICOS13, ZNF500, CNBD2, LOC112268136, DIS3, C5orf52, MUTYH, CCDC34, ENSG00000180385, KIAA0586, RPL7L1, ARPC2, SAMM50, DAAM1, H2AC12, AC243965.2, AK9,
GUF1, TMEM154, PIP4P2, KRT80, UBE3B, TRAV9-2, ZNF474, CA14, RAET1E, ENSG00000249673, SYNJ2BP-COX16, CD2BP2, ZBTB20, CANT1, TP53BP1, ENSG00000204860, MED22, H2BC17, HINT1, LRRC61, TUBB2B, CFLAR, RAB5C, SPATA6L, AP3D1,
RNA5SP531, VOPP1, TAF6L, ENSG00000180071, ENSG00000223745, AP5M1, PRKRIP1, UFL1, LPXN, TLCD5, ZNF619, CPT2, ENSG00000250299, ENSG00000250061, SLC35F5, CCDC88C, GPR180, ISG20L2, SPATA17, ESRP2, BLM, AC034102.3, IBTK, SH3TC1, MIR320C1,
AC005538.1, PRKCQ-AS1, GTF2A1, APBB2, ATP6V1E1, C6orf141, ZNF230-DT, SF3A1, DPP3, CLDN14-AS1, LOH12CR2, NPLOC4, OR56B3P, MT-TD, PRKAG1, PLPP5, CAMTA1, CD163L1, ABCB7, TBX1, CRYL1, INTS9, LOC100507562, ENSG00000223725, IFITM1,
RN7SL531P, HSF1, NBPF12, PABPC1, ENSG00000226819, TSLIG3C, RPSA, HOXA6, LLGL2, KCTD10, ANKRD19P, AL353622.2, CWC15, AP001372.1, FASTKD4, ZNF684, LTAP1, PTMA, HSPH1, LOC122526780, ZNF668, SOCS2, LINC00501, ITPR1-DT, PHC2,
MMP15, SURF6, HCLS1, WDR73, PGAP2, DRC12, MTUS1, MAPRE3, NAP1L4, CDK6-AS1, TZMP1, ENSG00000231648, DKK1, ZNF121, AP003419.3, STAT4-AS1, ELOF1, SEM1, CYB561D1, ETFB, AC090587.2, DPH2, FMO5, TM9SF1, ILK,
ENSG00000256632, THAP11, CARF, CLDN2, AP3B1, RETREG1, HYPK, PIPOX, PRKAR2A-AS1, PLA2G4B, SLC25A11, BEST3, PTPA, PLSCR1, TTC3, MRPL46, UBE2D3, USP32, CTSZ, TINF2, OSGIN2, LINC02915, TSC22D1
